microRNA set: cellular response to indole-3-methanol (GO:0071681)
Species: Mus musculus
Database: miEAA, GO Annotations indirect mature

microRNAs (16):
mmu-miR-124-5p, mmu-miR-324-3p, mmu-miR-690, mmu-miR-200a-3p, mmu-miR-129-2-3p, mmu-miR-680, mmu-miR-434-3p, mmu-miR-185-5p, mmu-miR-129-1-3p, mmu-miR-34a-5p, mmu-miR-3064-5p, mmu-miR-3085-3p, mmu-miR-9-5p, mmu-miR-124-3p, mmu-miR-1896, mmu-miR-203-5p
